Organism: Drosophila melanogaster
Source: Gene Ontology annotations
Aspect: molecular function
Evidence codes: IEA electronic annotation

Genes annotated directly (1):
- CG5946 (uncharacterized protein): enables, IEA

GO term: cytochrome-b5 reductase activity, acting on NADH
Catalysis of the reaction: 2 Fe(III)-[cytochrome b5] + NADH = 2 Fe(II)-[cytochrome b5] + NAD+ + H+.
Identifier: GO:0090524
Parent terms: is a cytochrome-b5 reductase activity, acting on NAD(P)H
